GO term: N,N-dimethylaniline monooxygenase activity
Species: Rattus norvegicus
Database: Gene Ontology annotations
Description: Catalysis of the reaction: N,N-dimethylaniline + NADPH + H+ + O2 = N,N-dimethylaniline N-oxide + NADP+ + H2O.
Identifier: GO:0004499
Synonyms: dimethylaniline monooxygenase (N-oxide-forming) activity; methylphenyltetrahydropyridine N-monooxygenase activity
Parent terms: is a oxidoreductase activity, acting on paired donors, with incorporation or reduction of molecular oxygen, NAD(P)H as one donor, and incorporation of one atom of oxygen
Aspect: molecular function
Evidence codes: IBA biological aspect of ancestor; IDA direct assay; IEA electronic annotation; ISO sequence orthology; ISS sequence or structural similarity

Genes annotated directly (4):
- Fmo1 (flavin containing dimethylaniline monoxygenase 1): enables, IDA PMID:8504165; IEA; IBA; ISO
- Fmo2 (flavin containing dimethylaniline monoxygenase 2): enables, IEA; IBA; ISO
- Fmo3 (flavin containing dimethylaniline monoxygenase 3): enables, IDA PMID:17173378; IDA PMID:18775983; IEA; ISS; 2 more
- Fmo5 (flavin containing dimethylaniline monoxygenase 5): enables, IDA PMID:9711811; IEA; ISS; IBA; 1 more

Genes annotated directly: enables, IEA; IBA (5):
Fmol, Fmo4, Fmo13, Fmo9, Fmo6
